Set: Oligodendrocyte 2 CL0000128
Species: Homo sapiens
Database: Enrichr library Azimuth Cell Types 2021
Set type: marker genes of a cell type
Resource: https://azimuth.hubmapconsortium.org/

Genes (10):
BCAS1, CERCAM, DOCK5, ENPP2, LINC00609, NLGN1, OPALIN, PLP1, PLXDC2, UGT8
